microRNA set: SFXN5
Species: Homo sapiens
Database: miEAA, miRTarBase mature

microRNAs (12):
hsa-miR-4731-3p hsa-miR-6504-3p hsa-miR-466 hsa-miR-605-5p hsa-miR-93-5p hsa-miR-4672 hsa-miR-130b-3p hsa-miR-137-3p hsa-miR-186-3p hsa-miR-4801 hsa-miR-496 hsa-miR-3941
